positive regulation of histamine secretion by mast cell
Bos taurus, Gene Ontology annotations

Any process that activates or increases the frequency, rate or extent of histamine secretion by mast cell.

Identifier: GO:1903595
Synonyms: up regulation of histamine secretion by mast cell; up-regulation of histamine secretion by mast cell; upregulation of histamine secretion by mast cell
Parent terms: is a positive regulation of mast cell degranulation; is a positive regulation of hormone secretion; is a positive regulation of inflammatory response; is a positive regulation of multicellular organismal process; is a regulation of histamine secretion by mast cell
Regulates: positively regulates histamine secretion by mast cell
Aspect: biological process
Evidence codes: IEA electronic annotation

Genes annotated directly (2):
- PLA2G3 (phospholipase A2 group III): involved in, IEA
- VAMP8 (vesicle associated membrane protein 8): involved in, IEA
